Disease: acromesomelic dysplasia 4
Species: Caenorhabditis elegans
Database: Alliance of Genome Resources disease annotations
Description: An acromesomelic dysplasia that is characterized by disproportionate short stature due to mesomelic shortening of the limbs and that has material basis in homozygous mutation in the PRKG2 gene on chromosome 4q21.
Identifier: DOID:0081238
Synonyms: AMD4
Parent terms: is a autosomal recessive disease; is a acromesomelic dysplasia
Evidence codes: IEA electronic annotation

Associated genes (1):
- egl-4 (cGMP-dependent protein kinase;cGMP-dependent protein kinase egl-4): implicated via orthology, IEA based on PRKG2 (Hsa)
